GO term: pigment granule maturation
Species: Rattus norvegicus
Database: Gene Ontology annotations
Description: Steps required to form a membrane-bounded organelle into a pigment granule containing pigment. Maturation is a developmental process, independent of morphogenetic (shape) change, that is required for a cell or structure to attain its fully functional state.
Identifier: GO:0048757
Parent terms: is a developmental maturation; is a cellular pigment accumulation; part of pigment cell differentiation
Child terms with annotated genes: endosome to pigment granule transport (10)
Aspect: biological process
Evidence codes: IEA electronic annotation; ISO sequence orthology; ISS sequence or structural similarity

Genes annotated directly (1):
- Cd63 (Cd63 molecule): involved in, ISS; IEA; ISO

Further genes annotated to more specific terms (9):
Ap3d1, Ap1m1, Bloc1s5, Oca2, Ap1g1, Bloc1s3, Ankrd27, Bloc1s6, Rab38
